GO term: positive regulation of RNA splicing
Species: Escherichia coli K-12
Database: Gene Ontology annotations
Description: Any process that activates or increases the frequency, rate or extent of RNA splicing.
Identifier: GO:0033120
Parent terms: is a positive regulation of gene expression; is a regulation of RNA splicing
Regulates: positively regulates RNA splicing
Aspect: biological process
Evidence codes: IDA direct assay

Genes annotated directly (1):
- rpsL (30S ribosomal subunit protein S12): acts upstream of or within, IDA PMID:7958841
